# medial floor plate

Organism: Danio rerio
Source: ZFIN single-gene phenotypes, by affected structure or process
Aspect: zebrafish anatomy

Portion of tissue that is the medial part of the floor plate and is located adjacent to the notochord.

Genes whose perturbation gives this phenotype (5):
- smo (smoothened, frizzled class receptor): (broken) smo<hi229Tg> ZDB-PUB-010814-7; (broken) smo<hi1640Tg> ZDB-PUB-010814-7
- stk36 (serine/threonine kinase 36 (fused homolog, Drosophila)): (morphology) AB + MO1-stk36 + MO4-tp53 ZDB-PUB-090324-16
- tbx16 (T-box transcription factor 16): (increased width) tbx16<b104/b104> ZDB-PUB-020716-23; (cell mislocalised) tbx16<b104/b104> ZDB-PUB-020716-23
- tbxta (T-box transcription factor Ta): (increased width) tbxta<b195/b195> ZDB-PUB-020716-23
- tdgf1 (teratocarcinoma-derived growth factor 1): (aplastic) tdgf1<m134/m134> ZDB-PUB-041208-12

Identifier: ZFA:0001257
Parent terms: is a anatomical entity; is a portion of tissue; part of floor plate
